Organism: Caenorhabditis elegans
Source: Alliance of Genome Resources disease annotations
Evidence codes: IEA electronic annotation

Associated genes (3):
- daf-18 (Phosphatidylinositol 3,4,5-trisphosphate 3-phosphatase and dual-specificity protein phosphatase daf-18): implicated via orthology, IEA based on PTEN (Hsa)
- egl-15 (Myoblast growth factor receptor egl-15;receptor protein-tyrosine kinase): implicated via orthology, IEA based on FGFR2 (Hsa)
- pat-3 (Integrin beta pat-3): marker via orthology, IEA based on ITGB2 (Hsa)

Further genes annotated to more specific terms (7):
- ced-9 (Apoptosis regulator ced-9)
- crt-1 (Calreticulin)
- gst-10 (Glutathione S-transferase P 10;glutathione transferase)
- gst-23 (Glutathione S-transferase)
- sod-2 (Superoxide dismutase)
- sod-3 (Superoxide dismutase)
- ZK686.3 (putative dolichyl-diphosphooligosaccharide--protein glycosyltransferase subunit 3)

Disease: Epstein-Barr virus infectious disease
A viral infectious disease that has material basis in Human gammaherpesvirus 4 (Lymphocryptovirus humangamma4).
Identifier: DOID:2938
Synonyms: EBV Infection; EBV Infections; Epstein-Barr virus infection; Epstein-Barr Virus Infections; Human Herpes Virus 4 Infections; Human Herpesvirus 4 Infections
Parent terms: is a Herpesviridae Infections; is a Tumor Virus Infections
Child terms with annotated genes: X-linked immunodeficiency with magnesium defect, Epstein-Barr virus infection, and neoplasia (1); infectious mononucleosis (4); Burkitt lymphoma (2)
